5S class rRNA transcription by RNA polymerase III
Candida albicans SC5314, Gene Ontology annotations

The synthesis of 5S ribosomal RNA (rRNA), or an equivalent rRNA, from a DNA template by RNA polymerase III (Pol III), originating at a type 1 RNA polymerase III promoter.

Identifier: GO:0042791
Synonyms: 5S rRNA transcription
Parent terms: is a transcription by RNA polymerase III; is a rRNA transcription
Aspect: biological process
Evidence codes: IBA biological aspect of ancestor

Genes annotated directly (3):
- CAALFM_C110920WA (transcription factor TFIIIC subunit): involved in, IBA
- CAALFM_C401910WA (transcription factor TFIIIC subunit): involved in, IBA
- CAALFM_C404510WA (transcription factor TFIIIC subunit): involved in, IBA
